Organism: Rattus norvegicus
Source: Gene Ontology annotations
Aspect: biological process
Evidence codes: IEA electronic annotation; ISO sequence orthology; ISS sequence or structural similarity

Genes annotated directly (5):
- Aars1 (alanyl-tRNA synthetase 1): involved in, ISS; IEA; ISO
- Ell3 (elongation factor for RNA polymerase II 3): acts upstream of or within, ISO
- Senp2 (SUMO specific peptidase 2): acts upstream of or within, ISO
- Rffl (ring finger and FYVE-like domain containing E3 ubiquitin protein ligase): involved in, ISS; ISO
- Rnf34 (ring finger protein 34): involved in, ISS; ISO

Genes annotated directly: involved in, IEA; ISO (6):
- Hapstr1 (HUWE1 associated protein modifying stress responses)
- Mdm2 (MDM2 proto-oncogene)
- Mdm4 (MDM4 regulator of p53)
- Morn3 (MORN repeat containing 3)
- Nop53 (NOP53 ribosome biogenesis factor)
- Rad54b (RAD54 homolog B)

Genes annotated directly: involved in, ISO (5):
Csnk2a1 Mlxipl Sirt1 Taf1 Taf3

Further genes annotated to more specific terms (27):
- Bcl2l12 (Bcl2 like 12)
- Kdm1a (lysine demethylase 1A)
- Cep63 (centrosomal protein 63)
- Snai1 (snail family transcriptional repressor 1)
- Armc10 (armadillo repeat containing 10)
- Marchf7 (membrane associated ring-CH-type finger 7)
- Triap1 (TP53 regulated inhibitor of apoptosis 1)
- Pttg1ip (PTTG1 interacting protein)
- Snai2 (snail family transcriptional repressor 2)
- Prkn (parkin RBR E3 ubiquitin protein ligase)
- Mir21 (microRNA 21)
- Twist1 (twist family bHLH transcription factor 1)
- Cd74 (CD74 molecule)
- Cd44 (CD44 molecule)
- Zfp385a (zinc finger protein 385A)
- Bdkrb2 (bradykinin receptor B2)
- Dyrk1a (dual specificity tyrosine phosphorylation regulated kinase 1A)
- Mif (macrophage migration inhibitory factor)
- Ppef1 (protein phosphatase with EF-hand domain 1)
- Psmd10 (proteasome 26S subunit, non-ATPase 10)
- Atad5 (ATPase family, AAA domain containing 5)
- Dyrk3 (dual specificity tyrosine phosphorylation regulated kinase 3)
- Rrm2b (ribonucleotide reductase regulatory TP53 inducible subunit M2B)
- Pcbp4 (poly(rC) binding protein 4)
- Rrn3 (RNA polymerase I transcription factor RRN3)
- Muc1 (mucin 1, cell surface associated)
- Sh3glb1 (SH3 domain -containing GRB2-like endophilin B1)

GO term: negative regulation of signal transduction by p53 class mediator
Any process that stops, prevents or reduces the frequency, rate or extent of signal transduction by p53 class mediator.
Identifier: GO:1901797
Synonyms: down regulation of signal transduction by p53 class mediator; down-regulation of signal transduction by p53 class mediator; downregulation of signal transduction by p53 class mediator
Parent terms: is a regulation of signal transduction by p53 class mediator; is a negative regulation of intracellular signal transduction
Regulates: negatively regulates signal transduction by p53 class mediator
Child terms with annotated genes: negative regulation of DNA damage response, signal transduction by p53 class mediator (16); negative regulation of intrinsic apoptotic signaling pathway by p53 class mediator (24)
